release of sequestered calcium ion into cytosol by sarcoplasmic reticulum
Rattus norvegicus, Gene Ontology annotations

The process in which the release of sequestered calcium ion by sarcoplasmic reticulum into cytosol occurs via calcium release channels.

Identifier: GO:0014808
Parent terms: is a sarcoplasmic reticulum calcium ion transport; is a release of sequestered calcium ion into cytosol by endoplasmic reticulum
Aspect: biological process
Evidence codes: IBA biological aspect of ancestor; IDA direct assay; IEA electronic annotation; ISO sequence orthology; ISS sequence or structural similarity

Genes annotated directly (8):
- Ryr1 (ryanodine receptor 1): involved in, IDA PMID:11316255; ISS; IBA; IEA; 1 more
- Tmem38b (transmembrane protein 38B): acts upstream of or within, ISO | involved in, IBA
- Ccl3 (C-C motif chemokine ligand 3): involved in, ISS; ISO
- Ryr2 (ryanodine receptor 2): acts upstream of or within, ISO | involved in, ISS; IBA; IEA; ISO
- Tmem38a (transmembrane protein 38a): acts upstream of or within, ISO | involved in, IBA
- Ccr5 (C-C motif chemokine receptor 5): involved in, ISO
- Nol3 (nucleolar protein 3): involved in, ISO
- Trdn (triadin): acts upstream of or within, ISO | involved in, IBA
